Organism: Homo sapiens
Source: CellMarker 2.0
Tissue: Colon
Condition: normal

Marker genes (3):
- FCER1A (Fc epsilon receptor Ia): experiment (PMID 33421512)
- KIT (KIT proto-oncogene, receptor tyrosine kinase): experiment (PMID 33421512)
- TPSAB1 (tryptase alpha/beta 1): experiment (PMID 33421512)

Cell type: Mast cell, Colon
Cell Ontology: CL:0000097
Papers: Inflamed Ulcerative Colitis Regions Associated With MRGPRX2-Mediated Mast Cell Degranulation and Cell Activation Modules, Defining a New Therapeutic Target. Gastroenterology 2021 (PMID 33421512)
